Organism: Danio rerio
Source: FishEnrichr library Phenotype GeneRIF Predicted zscore
Set type: genes predicted for the term from their co-expression with genes already linked to it

Genes (71):
- actc2 (actin, alpha, cardiac muscle 2)
- alcama (activated leukocyte cell adhesion molecule a)
- aqp8a.1 (aquaporin 8a, tandem duplicate 1)
- atp1a1a.1 (ATPase Na+/K+ transporting subunit alpha 1a, tandem duplicate 1)
- avpr1aa (arginine vasopressin receptor 1Aa)
- bmp10 (bone morphogenetic protein 10)
- cav1 (caveolin 1)
- cdh2 (cadherin 2, type 1, N-cadherin (neuronal))
- cdh5 (cadherin 5)
- cmlc1 (cardiac myosin light chain-1)
- dlst (dihydrolipoamide S-succinyltransferase)
- dtnba (dystrobrevin, beta a)
- dusp6 (dual specificity phosphatase 6)
- fgf3 (fibroblast growth factor 3)
- flncb (filamin C, gamma b (actin binding protein 280))
- foxo4 (forkhead box O4)
- gapdh (glyceraldehyde-3-phosphate dehydrogenase)
- gas6 (growth arrest specific 6)
- gata4 (GATA binding protein 4)
- gata5 (GATA binding protein 5)
- gata6 (GATA binding protein 6)
- ghrb (growth hormone receptor b)
- gna12a (G protein subunit alpha 12a)
- gpib (glucose-6-phosphate isomerase b)
- heg1 (heart development protein with EGF like domains 1)
- hspb11 (heat shock protein, alpha-crystallin-related, b11)
- hspb7 (heat shock protein family B (small) member 7)
- il6st (interleukin 6 cytokine family signal transduce)
- itga5 (integrin subunit alpha 5)
- jam3b (junctional adhesion molecule 3b)
- kank2 (KN motif and ankyrin repeat domains 2)
- kcnh6a (potassium voltage-gated channel subfamily H member 6a)
- lrrc39 (leucine rich repeat containing 39)
- macf1a (microtubule actin crosslinking factor 1a)
- mcamb (melanoma cell adhesion molecule b)
- mef2ca (myocyte enhancer factor 2ca)
- msrb3 (methionine sulfoxide reductase B3)
- mustn1b (musculoskeletal, embryonic nuclear protein 1b)
- myh10 (myosin, heavy chain 10, non-muscle)
- mylk3 (myosin light chain kinase 3)
- myo18aa (myosin XVIIIAa)
- myo18ab (myosin XVIIIA b)
- myo1cb (myosin Ic, paralog b)
- myo1ea (myosin IEa)
- nkx2-5 (NK2 homeobox 5)
- notch1b (notch receptor 1b)
- nppa (natriuretic peptide A)
- nppb (natriuretic peptide B)
- pgk1 (phosphoglycerate kinase 1)
- popdc2 (popeye domain cAMP effector 2)
- ppp2r3a (protein phosphatase 2, regulatory subunit B'', alpha)
- rbm24a (RNA binding motif protein 24a)
- rnf207b (ring finger protein 207b)
- rock2a (rho-associated, coiled-coil containing protein kinase 2a)
- smyd1b (SET and MYND domain containing 1b)
- styxl2 (serine/threonine/tyrosine interacting like 2)
- tbx20 (T-box transcription factor 20)
- tbx5a (T-box transcription factor 5a)
- tek (TEK tyrosine kinase, endothelial)
- tgfb2 (transforming growth factor, beta 2)
- tgfb3 (transforming growth factor, beta 3)
- tmem88a (transmembrane protein 88 a)
- tnnt2a (troponin T type 2a (cardiac))
- trim63a (tripartite motif containing 63a)
- trpv4 (transient receptor potential cation channel, subfamily V, member 4)
- unc45b (unc-45 myosin chaperone B)
- vclb (vinculin b)
- vdac2 (voltage-dependent anion channel 2)
- wnk1b (WNK lysine deficient protein kinase 1b)
- wnt2ba (wingless-type MMTV integration site family, member 2Ba)
- zeb1b (zinc finger E-box binding homeobox 1b)

Gene set: regulation of cardiac muscle contraction by calcium ion signaling
